Phenotype: absent acromion
Species: Mus musculus
Database: Mouse Genome Informatics, Mammalian Phenotype annotations of single-gene genotypes
Description: lack of the lateral end of the spine of the scapula which projects as a broad flattened process and articulates with the clavicle, and forms the point of the shoulder
Identifier: MP:0004346
Synonyms: absence of acromion; absent acromial process
Parent terms: is a abnormal acromion morphology

Genes whose perturbation gives this phenotype (3):
- Pax1 (paired box 1): Pax1<un-i>/Pax1<un-i> PMID:16093716; Pax1<un>/Pax1<un> PMID:24538930; Pax1<tm1Neu>/Pax1<tm1Neu> PMID:9671740
- kkt (kyphoscoliosis kinked tail): kkt/kkt PMID:10656775
- Fgfr2 (fibroblast growth factor receptor 2): Fgfr2<tm1.1Dsn>/Fgfr2<tm1.1Dsn> PMID:10631169
